XYLT1 (Homo sapiens): relations recorded in curated interaction databases

XYLT1 interacts with ADH1C (IntAct/BioGRID) [PMID 26186194, 28514442]; ANKRD17 (BioGRID) [PMID 33961781]; ARFIP2 (BioGRID) [PMID 33961781]; CDK5RAP3 (BioGRID) [PMID 33961781]; FAM114A2 (BioGRID) [PMID 33961781]; MEF2A (IntAct/BioGRID) [PMID 25609649]; MYC (IntAct/BioGRID) [PMID 21150319, 35013218]; NELFA (BioGRID) [PMID 33961781]; NELFB (BioGRID) [PMID 33961781]; NELFCD (BioGRID) [PMID 33961781]; NELFE (BioGRID) [PMID 33961781]; USP24 (BioGRID) [PMID 33961781]; VIRMA (BioGRID) [PMID 29507755].